GO term: photoreceptor outer segment membrane
Species: Macaca mulatta
Database: Gene Ontology annotations
Description: The membrane surrounding the outer segment of a vertebrate photoreceptor.
Identifier: GO:0042622
Parent terms: is a ciliary membrane; part of photoreceptor outer segment
Aspect: cellular component
Evidence codes: IBA biological aspect of ancestor; IEA electronic annotation

Genes annotated directly (4):
- PRCD (photoreceptor disc component): located in, IEA | is active in, IBA
- GUCA1A (guanylate cyclase activator 1A): is active in, IEA
- ANK3 (ankyrin 3): is active in, IEA
- GUCY2D (guanylate cyclase 2D, retinal): is active in, IEA; IBA | located in, IEA

Genes annotated directly: is active in, IBA (4):
PDE6H PDE6B PDE6A PDE6G

Genes annotated directly: located in, IEA (6):
- CDHR1 (cadherin related family member 1)
- GUCA1C (guanylate cyclase activator 1C)
- PROM1 (prominin 1)
- RHO (rhodopsin)
- ROM1 (retinal outer segment membrane protein 1)
- ZNF319 (zinc finger protein 319)
